Hoolock hoolock: curated Gene Ontology annotations
Source: UniProt-GOA
Evidence codes: ISS sequence or structural similarity

C-C chemokine receptor activity (molecular function, GO:0016493)
- MRGPRX2 (Mas-related G protein-coupled receptor member X2): enables, ISS

G protein-coupled opioid receptor activity (molecular function, GO:0004985)
- MRGPRX2: enables, ISS

G protein-coupled receptor activity (molecular function, GO:0004930)
- MRGPRX2: enables, ISS

mast cell secretagogue receptor activity (molecular function, GO:1990595)
- MRGPRX2: enables, ISS

pattern recognition receptor activity (molecular function, GO:0038187)
- TRIM5 (Tripartite motif-containing protein 5): enables, ISS

ubiquitin-protein transferase activity (molecular function, GO:0004842)
- TRIM5: enables, ISS

P-body (cellular component, GO:0000932)
- TRIM5: located in, ISS

cytoplasm (cellular component, GO:0005737)
- TRIM5: located in, ISS

cytoplasmic ribonucleoprotein granule (cellular component, GO:0036464)
- TRIM5: located in, ISS

mitochondrial inner membrane (cellular component, GO:0005743)
- MT-CYB (Cytochrome b): located in, ISS

nucleus (cellular component, GO:0005634)
- TRIM5: located in, ISS

plasma membrane (cellular component, GO:0005886)
- MRGPRX2: located in, ISS

activation of innate immune response (biological process, GO:0002218)
- TRIM5: involved in, ISS

adenylate cyclase-inhibiting G protein-coupled receptor signaling pathway (biological process, GO:0007193)
- MRGPRX2: involved in, ISS

cell migration (biological process, GO:0016477)
- MRGPRX2: involved in, ISS

mast cell activation (biological process, GO:0045576)
- MRGPRX2: involved in, ISS

mast cell degranulation (biological process, GO:0043303)
- MRGPRX2: involved in, ISS

phospholipase C-activating G protein-coupled receptor signaling pathway (biological process, GO:0007200)
- MRGPRX2: involved in, ISS

positive regulation of MAPK cascade (biological process, GO:0043410)
- TRIM5: involved in, ISS

positive regulation of canonical NF-kappaB signal transduction (biological process, GO:0043123)
- TRIM5: involved in, ISS

positive regulation of chemokine production (biological process, GO:0032722)
- MRGPRX2: involved in, ISS

positive regulation of cytokine production (biological process, GO:0001819)
- MRGPRX2: involved in, ISS

positive regulation of neutrophil migration (biological process, GO:1902624)
- MRGPRX2: involved in, ISS

protein K63-linked ubiquitination (biological process, GO:0070534)
- TRIM5: involved in, ISS

regulation of lipopolysaccharide-mediated signaling pathway (biological process, GO:0031664)
- TRIM5: involved in, ISS

response to pain (biological process, GO:0048265)
- MRGPRX2: involved in, ISS
